# negative regulation of protein import into nucleus

Organism: Bos taurus
Source: Gene Ontology annotations
Aspect: biological process
Evidence codes: IEA electronic annotation; ISS sequence or structural similarity

Any process that stops, prevents, or reduces the frequency, rate or extent of the movement of proteins from the cytoplasm into the nucleus.

Genes annotated directly (3):
- CHP1 (calcineurin like EF-hand protein 1): involved in, ISS; IEA
- APOD (apolipoprotein D): involved in, ISS
- CABP1 (calcium binding protein 1): involved in, ISS

Genes annotated directly: involved in, IEA (4):
FERMT1, RAB23, UFM1, YWHAB

Identifier: GO:0042308
Synonyms: down regulation of protein import into nucleus; down-regulation of protein import into nucleus; downregulation of protein import into nucleus; negative regulation of protein import into cell nucleus; negative regulation of protein transport from cytoplasm to nucleus; negative regulation of protein-nucleus import
Parent terms: is a regulation of protein import into nucleus; is a negative regulation of nucleocytoplasmic transport; is a negative regulation of intracellular protein transport; is a negative regulation of protein localization to nucleus
Regulates: negatively regulates protein import into nucleus
